Organism: Sus scrofa
Source: Gene Ontology annotations
Aspect: biological process
Evidence codes: IBA biological aspect of ancestor; IEA electronic annotation; ISS sequence or structural similarity

Genes annotated directly (1):
- GNMT (glycine N-methyltransferase): involved in, IBA; IEA; ISS

Genes annotated directly: involved in, IEA (21):
BHMT, CAMKMT, COQ5, DOT1L, GAMT, HNMT, ICMT, INMT, KMT5A, METTL1, METTL14, NNMT, RNMT, SETD7, SETDB1, SMYD3, SUV39H1, SUV39H2, TRMT10A, TRMT10B, TRMT10C

Further genes annotated to more specific terms (9):
MTAP, AHCY, MRI1, APIP, MAT2A, MAT1A, ENOPH1, MAT2B, ADI1

GO term: S-adenosylmethionine metabolic process
The chemical reactions and pathways involving S-adenosylmethionine, S-(5'-adenosyl)-L-methionine, an important intermediate in one-carbon metabolism.
Identifier: GO:0046500
Synonyms: S-adenosyl methionine metabolic process; S-adenosyl methionine metabolism; S-adenosylmethionine metabolism; SAM metabolic process
Parent terms: is a sulfur compound metabolic process
Child terms with annotated genes: S-adenosylmethionine biosynthetic process (3); L-methionine cycle (6)
